Organism: Canis lupus familiaris
Source: Gene Ontology annotations
Aspect: molecular function
Evidence codes: IEA electronic annotation

Genes annotated directly (1):
- LHCGR: enables, IEA

GO term: choriogonadotropin hormone binding
Binding to choriogonadotropin hormone, a heterodimer, with an alpha subunit identical to that of luteinizing hormone (LH), follicle-stimulating hormone (FSH) and thyroid-stimulating hormone (TSH), and a unique beta subunit.
Identifier: GO:0038106
Synonyms: chorionic gonadotrophin binding; chorionic gonadotropin binding
Parent terms: is a hormone binding
